Gene set: asymmetric stem cell division (GO:0098722)
Species: Caenorhabditis elegans
Database: WormEnrichr library GO Biological Process AutoRIF Predicted zscore
Set type: genes predicted for the term from their co-expression with genes already linked to it

Genes (200):
hmr-1, sam-10, syg-2, set-19, pha-4, sdc-1, C35E7.5, pqe-1, ced-4, sdn-1, dpy-28, vab-15, ccr-4, unc-84, plx-2, sor-1, rbr-2, pqn-59, attf-2, bet-2, cam-1, dpy-27, mig-38, jmjd-2, icp-1,
let-526, nlr-1, F52G3.1, C52B9.8, F31A3.5, pbrm-1, dpy-22, bet-1, noca-1, magi-1, lat-1, gei-8, tlk-1, unc-71, T09B4.5, bath-9, emb-5, gei-4, cfz-2, pkn-1, cdl-1, hcp-6, nrd-1, swsn-4, spat-3,
efn-4, arrd-4, xpo-1, egl-27, lin-66, csk-1, swsn-1, fbxc-40, ani-1, mep-1, F53B3.5, htz-1, fbxc-51, elt-1, W05H9.4, F20C5.6, mec-8, sax-3, gex-2, T26C12.3, inx-3, hmp-1, eya-1, sto-1, ten-1,
daf-19, chd-3, R09F10.3, smc-3, W04A8.4, igcm-3, daf-1, R04E5.8, unc-34, baz-2, cdc-25.2, kal-1, sup-17, lron-11, hbl-1, phf-10, pis-1, igcm-4, alg-2, K10C3.4, lsy-12, ceh-58, pqn-87, unc-40, hrpa-1,
asd-1, ZK484.3, pqn-15, ptp-3, aat-3, sop-2, C05D9.7, grdn-1, ebax-1, mab-20, egl-46, epc-1, hlh-2, wnk-1, tsct-2, let-711, dip-2, pop-1, lsy-22, pqn-65, ced-9, dpy-21, F33E2.5, syd-2, src-1,
afd-1, swsn-7, K09F5.6, tam-1, ldb-1, tol-1, ztf-6, scc-3, set-16, set-26, F14B4.1, nono-1, lgl-1, mtm-3, panl-3, din-1, zfp-1, dlg-1, chdp-1, flcn-1, lin-36, mel-11, ced-11, miz-1, coh-1,
ceh-20, hmp-2, W03G11.4, F12F6.1, top-2, B0228.6, citk-1, Y49A10A.2, ifa-3, mcd-1, capg-1, ncam-1, hmg-1.2, cdc-14, T04F8.9, C06B8.7, tres-1, F47G4.4, ceh-27, EEED8.15, snrp-200, hrpr-1, cls-3, F46H5.4, ing-3,
sup-26, sur-2, dpff-1, crb-1, chd-7, cdh-4, let-418, pqn-41, cnt-2, epg-7, cht-1, spc-1, mbk-2, ssl-1, ddr-2, gogo-1, vab-1, ZK512.1, dgn-1, cbp-1, skr-21, mrck-1, sax-7, zag-1, K01A2.3
